congenital myasthenic syndrome 1B
Rattus norvegicus, Rat Genome Database disease ontology annotations

A congenital myasthenic syndrome characterized by defects in postsynaptic neuromuscular junctions with early-onset progressive muscle weakness that has material basis in mutation in the CHRNA1 gene on chromosome 2q.

Identifier: DOID:0110662
Synonyms: CMS1B; congenital myasthenic syndrome 1B, fast-channel
Parent terms: is a autosomal dominant disease; is a autosomal recessive disease; is a Congenital Myasthenic Syndrome, Fast-Channel
Evidence codes: ISO sequence orthology

Genes annotated directly (1):
- Chrna1 (cholinergic receptor nicotinic alpha 1 subunit): ISO from OMIM; ISO from ClinVar PMID:10195214
